# positive regulation of L-leucine import across plasma membrane

Organism: Candida dubliniensis CD36
Source: Gene Ontology annotations
Aspect: biological process
Evidence codes: IEA electronic annotation

Any process that activates or increases the frequency, rate or extent of L-leucine import across plasma membrane.

Genes annotated directly (1):
- TSC2 (Tsc2p): acts upstream of or within, IEA

Identifier: GO:1905534
Synonyms: positive regulation of L-leucine import into cell; up regulation of L-leucine import into cell; upregulation of L-leucine import into cell
Parent terms: is a positive regulation of organic acid transport; is a positive regulation of transmembrane transport; is a positive regulation of amino acid transport; is a regulation of L-leucine import across plasma membrane
Regulates: positively regulates L-leucine import across plasma membrane
